Organism: Homo sapiens
Source: miEAA, miRPathDB GO Molecular function mature

microRNAs (2):
- hsa-miR-223-5p
- hsa-miR-6867-5p

microRNA set: glycine binding
